Compound: ELRANATAMAB
Species: Homo sapiens
Database: DGIdb

Targets (4):
- CD3E (CD3 epsilon subunit of T-cell receptor complex): binder; ChEMBL
- TNFRSF17 (TNF receptor superfamily member 17): binder; ChEMBL
- CD3G (CD3 gamma subunit of T-cell receptor complex): binder; ChEMBL
- CD3D (CD3 delta subunit of T-cell receptor complex): binder; ChEMBL
